Organism: Homo sapiens
Source: miEAA, NPInter mature

microRNAs (1):
hsa-miR-106a-3p

microRNA set: RP11-405L18.1
